Organism: Homo sapiens
Source: Harmonizome dataset GeneSigDB Published Gene Signatures
Set type: PubMedID
Association: gene-PubMedID associations by PubMedID of publication reporting gene signature
Measurement: association by data aggregation

Genes (49):
ACAP3, ACBD5, ADCK1, ADPRS, AGPAT1, ATP5F1A, BMP5, BTBD10, CADM3, CANX, CCDC181, CCDC6, CD3D, CDH19, CDK6, CHST5, CNOT9, CTIF, DLG2, EEF2K, EIF4ENIF1, EPC2, H2BC3, JAKMIP2, LRRC27,
LRRC4C, MEIS1, METTL14, MID1IP1, MRPL19, NCALD, PLA2G2F, PLEKHB1, PPP1R3C, PRELID2, PTDSS1, RAB40C, RASSF2, RNF144A, SCN2B, SULT1E1, TAL2, TICAM2, TLE3, TPD52L2, VAV1, VPS53, ZNF430, ZNF585B

Set: 18332912-Table2
Study: PMID:18332912
Link: http://genesigdb.org/genesigdb/signaturedetail.jsp?signatureId=18332912-Table2
